NFIC (nuclear factor I C)
Homo sapiens, ChEA3 tissue library, upper GI

Content: genes co-expressed with the factor in samples of this tissue

Co-expressed genes (300):
RASL12, MGP, SOD3, TPM2, ZBTB47, JCAD, CALD1, TNS1, KANK2, SLIT2, JPH2, CACNA1H, NIBAN1, SCUBE1, SRGAP2C, PRELP, BTC, TACC1, FNBP1, CASQ2, ATP10A, GABRA5, EPHA7, HSPB7, RP11-114M1.3,
TLN1, DAAM2, ANTXR2, PGM5, NT5DC3, TMTC1, HMCN1, ITGA7, PRUNE2, ADCY5, MYH11, PALLD, FKBP5, FLNC, TMEM252, KCNMA1, SYNPO2, CNN1, ELN, STON1, NRP2, OSR1, HLF, NEUROD2, MXRA7,
RP11-41L14.1, DMPK, SVIL, CST5, ATL3, TAGLN, GSN, PLIN4, SORBS1, TNXB, TIMP3, IGSF9B, AOC3, RPL7L1P9, SSC5D, ZNF106, RGMA, NRXN3, AQP1, PER1, LMO3, PKD1, S1PR3, ASB5, ADAMTS5,
CCDC69, CITED2, HSPG2, HOXA5, CTD-3092A11.3, CHRDL1, FBLN2, ITGA5, ZBTB20, CILP, FBXO32, RP11-47G11.2, C7, NHSL1, SMTN, IRAG1, TMEM47, ZBTB16, PIAS2, ATOH8, MYOC, KRT19P2, PDGFRB, MBNL1, LAMB2,
GSTM3, CAVIN1, PRDM8, SFRP5, ADARB1, NTN1, MRGPRD, LPP, WWTR1, KLHL38, KANK1, GPX3, COL8A1, SORBS2, COL6A1, C1S, GPR150, ITPR1, RASSF3, RP11-730A19.9, PDLIM7, PDE3A, SPA17P1, KRTAP5-4, ANGPT1,
PTPN14, RASIP1, PPP1R12B, PCOLCE2, GALNT18, SEBOX, FAM107A, MAMDC2, NFKBIZ, HSPB6, CEBPD, GOLGA8VP, RBPMS, RP11-541E12.1, DOCK11, RBPMS2, COL4A6, ASB2, MFGE8, FGL2, NUDT6, NACC2, MINAR2, ANGPTL6, ITPKB,
RPGRIP1, HEPACAM, MAOA, GIMAP6, PRKAA2, ZNF876P, CCN5, MFAP5, SELENOM, BCL6, CBX7, HPR, GXYLT1P3, FGFR1, MSTN, ZEB1, ARHGEF17, ISLR, TAMALIN, MSRB3, HAPLN2, PLPP1, LTBP1, AC013461.1, HOOK3,
LHFPL6, HCRTR1, RAB22A, AXL, RP11-958N24.1, PLN, NEGR1, S100A4, AF121897.4, RP11-578F21.10, HMGB3P22, FYCO1, DCUN1D3, PAGE4, GALNT15, CSRP1, ARHGEF26, KLF9, CYBRD1, RNGTT, SLMAP, SPEG, SRPX, POPDC1, CA14,
ADAMTS3, RP5-837I24.5, CHST5, WFS1, VWF, MYO1C, MAST4, TLR9, CAMK2B, HS3ST1, STOM, UBTFL9, PLPP3, DGKG, CNNM2, RP11-417L14.1, ARHGAP10, TSC22D3, RP11-96L14.7, DDO, CCDC50, NCALD, AP1B1P1, SKI, WWC3,
RP11-113I24.1, INMT, ZNF688, RPL11P5, HSPA2, AEBP1, RP11-959F10.5, PARD6B, TMEM245, RBM17P2, CTD-3066C23.1, DIP2C, ZKSCAN5, RPA4, NFATC1, SPARCL1, MAFF, ZNF865, GHR, PTGIR, GABBR2, GNG11, SLC25A39P1, ABCA8, PRRT2,
PAMR1, PCDH9, PI16, SGCB, CAVIN2, DNAJB5P1, FGF12, EEF1A1P41, FLNA, NFIA, PIP5K1C, BHLHE22, TIMP1, PTGIS, LRP1, ELOBP3, HDAC5, RP11-79P5.10, PURA, MYZAP, NFKBIA, BOC, PDGFA, BPIFA2, C4A,
NDUFB4P1, AC013264.1, AKIRIN1P1, LCMT2, KCNQ4, EBF1, IL5RA, FHL1, LTBP3, NXT1P1, SELENOW, RASD2, LAG3, RPL9P31, AOX1, TENT5B, NCS1, SLC2A4, DSEL, AC012066.1, NKD1, ASB8, NAA11, LCN6, HIPK3
